# Lesch-Nyhan Syndrome (LNS)

Organism: Mus musculus
Source: SMPDB, Enrichment Map gene sets
Note: members projected from human orthologs

Genes (37):
Ada Adcy2 Adsl Adss2 Ak1 Ampd1 Aprt Atad1 Atic Dguok Entpd5 Entpd8 Gart Gda Gmpr Gmps Gucy1a2 Gucy1b1 Guk1 Hprt1 Impdh1 Itpa Nme6 Nt5c2 Nudt2
Nudt5 Paics Pde10a Pde4d Pfas Pnp Ppat Prps1l1 Rrm1 Rrm2 Txn1 Xdh

Identifier: SMP0000364
